Transcription factor: ZNF140 (zinc finger protein 140)
Species: Homo sapiens
Database: ChEA3 tissue library, osteoblast
Content: genes co-expressed with the factor in samples of this tissue

Co-expressed genes (300):
COG3 ZMYM5 TM9SF2 RNF139 ZNF12 ZNF18 PSEN1 MORC3 ZNF112 ZBTB1 TRIM13 ITCH ZMYM2 SNX14 AFTPH ZXDB DHX32 DNAJB14 SKIL ZBTB11 TRAPPC11 KLHL9 CCNT2 POLI CAPN7
FRS2 MON2 ZNF613 MED23 SLC35A5 ZNF322 ATF2 ZNF287 TRPC1 GPBP1L1 ZNF134 DCUN1D4 DCAF10 RNF19A ZNF615 TMED10 RP11-295P9.13 AKAP10 CASD1 GPATCH2L TMEM87A ATF6 POGLUT1 CMTR2 PIK3CA
DPY19L4 BBS12 IARS1 MARCHF7 MIA2 WDR11 SPAST TBC1D23 UHRF2 RAB3GAP2 SPRED1 KDM5B FBXO3 ZNF436 ASB7 VIPAS39 FNDC3B RALGAPA1 ZBTB41 MYNN PHKB NCKAP1 TBC1D19 DOP1A SLC30A6
MICU3 TNKS2 STT3B SENP6 EIF2AK3 ZNF800 SLC39A6 ZNF510 BRD10 TTC13 PTAR1 DCAF17 USP45 ZNF84 CHD9 EFR3A VPS50 COP1 ZNF14 RALGAPB ZNF420 CMTM4 ZFP37 S100PBP SEC31A
BCLAF3 IL13RA1 HCFC2 MKLN1 RNF103 FBXO42 EFCAB13 ZNF518A CMTM6 KLHL27 SEL1L AASDH ZNF181 SMAD4 FBXO38 IFT70B TMEM106B FCHO2 SNX13 ZNF329 TTC14 ZNF624 ATP11B CATSPERE STAM2
ARB2A TMEM260 SLC66A3 PLG LTN1 ZNF148 EBLN2 ZDHHC21 LEMD3 SPTLC1 ZNF354C ARFIP1 OR2C3 AFF4 BRAF MED13 ZBTB33 VEZT ASB8 FEM1B SPOPL ANKIB1 ZNF248 ZNF441 TRIM23
ZNF671 USP34 SLC25A36 AC063976.7 FOXJ3 TMX3 ZKSCAN8 EXOC8 CASK ARFGEF1 WASHC4 ZNF776 DMXL1 UBE3A DAAM1 NAA30 SNRK LCA5 MTDH MIER1 UBE4A BTAF1 SCAMP1 ZNF417 ITGAV
ZNF33A DMTF1 GOLM2 TMEM168 FBN1 PPM1A EPS15 HEATR5B OSMR ZMYM6 ZNF449 EXD2 BBS9 DENND1B SCYL3 RELCH MYO1E PCNX1 SKIC3 APPBP2 HECTD1 ZFYVE16 HECTD2 BMPR2 CCDC80
SLC30A7 AKAP11 MAP2K4 JMJD1C COG5 LINS1 BRWD1 TAS2R14 SIKE1 SETX KLHDC1 LMBR1 ZNF25 MPDZ PRSS23 ADAM10 ATAD1 RNF170 LONRF1 ZNF81 TRAPPC8 SLC9A6 KMT5B ABHD17B B3GALNT1
SOS1 RP11-632K20.7 FBXW11 KIAA0232 SMARCAD1 LPGAT1 DNAJC10 UBR2 ZFP90 BTBD8 ZNF565 TMEM267 LATS1 RCOR3 ZFP28 EDEM3 RBAK TRIM4 HELZ ATAD2B ZNF638 RPS6KC1 USP38 MFAP3 MIER3
NAPEPLD ZNF623 SH3YL1 RAB3GAP1 CHM ZNF189 ESYT2 CGGBP1 TOR1AIP1 GNAQ SPG11 ZFYVE9 FHIP2A ZNF197 MFSD8 TNKS CDC50A ZNF570 VCAN ZNF75D RASSF9 BMS1P2 FAN1 CCDC186 CYP2R1
CHIC1 MEX3C PHF20L1 XPOT VWA8 VPS54 RSPRY1 PIGN USO1 LONP2 ZBTB14 ITFG1 DENND4C VPS13A UBXN4 CDC42BPA SCAF11 ZNF879 VPS8 CFL1P1 LANCL1 GSK3B ETAA1 IFT70A XRN1
